ONECUT2 (one cut homeobox 2)
Homo sapiens, ChEA3 tissue library, skin

Content: genes co-expressed with the factor in samples of this tissue

Co-expressed genes (300):
TRBC1 TRBV28 FEZF2 TRBJ1-6 IGHD3-3 LTB IL18RAP CBFA2T3 IGHD3-10 IGHD3-9 TRBJ1-5 TRBJ1-3 RP4-669B10.6 USH2A HEPACAM2 ATOH1 SEZ6L IKZF1 RP5-875O13.7 CTD-2012B7.1 DACH1 UNCX SLITRK1 RBFOX1 ATP2B3
IGHD2-2 GABRD IGHD2-15 CNTN2 CXXC4 CCER2 NHLH1 KCNH7 TRBJ1-4 USH1C ESRRG GFI1 OTOF NOS1AP CPLX2 NME1P1 CDH23 MS4A1 CXCR3 TMEM74 RPL12P9 TRBV16 IGHD2-8 CNR1 PSMA8
TIFAB CORO1A TMEM132E NRXN1 LHX3 KCND2 GVINP1 MYO15A CDKAL1 KRT20 TAC3 RP11-558F24.2 GTF3AP1 MYO3A SYT9 RP11-1094M14.8 CARMIL2 MS4A12 THEMIS C1QL2 FAM30B IL2RG WDFY4 RP11-365D9.1 FRG2EP
ABCD2 PTPRCAP RP5-1033H2.1 CTD-2525I3.8 IL2 MARK2P10 VDAC2P4 TMBIM7P VN1R76P CTC-523E23.10 RP6-60B16.1 OR13C3 RP1-57E3.1 LINC03052 TRAV40 GRXCR1 RP11-718L23.1 RP11-566K19.9 GSG1L2 SLC6A3 TBC1D10C PRAMEF18 TRPM2 ODF1 VWA5B1
CTD-2151A2.2 SLC25A15P3 KRABD5P1 ANTXRLP1 SYN2 ENTPD8 GKN3P POU4F2 LONRF2 ANP32CP H2AB2 RP3-400B16.2 RP11-486E2.1 MTCO1P31 INSM1 CRYBA2 CCNL1 RP11-326L9.2 ITGAX ATP2A3 UBE2MP1 GPR88 ADAM11 RP11-788M5.3 TRBV6-7
RP11-686D22.10 RP11-424M22.1 AC114783.1 TENM4 NEUROD6 CFAP251 RP11-335L23.2 DCX TPSG1 POU4F3 NCKAP1L RP11-121C6.4 FEM1A ASXL3 CCDC88C ARHGAP45 NXF5 ADAM28 TRBJ1-2 CD2 RLIMP2 PPP3R2 CXCL9 CELA2B RP11-528A10.1
SASH3 SLC4A1 AKNA SRRM3 RP11-780M14.1 NEXMIF TRRAP ADGRG5 PARVG RP11-248E9.7 SPTBN4 AC009487.6 NOL4 PLA2G2D CTB-88F18.4 DPP10 DOCK2 RPF2P1 EIF4BP9 KCTD9P6 SLAMF1 IRF8 SYT13 TRBV22-1 SELL
CH507-42P11.1 SETP22 CD3E ELAVL4 LCP1 OLIG3 TRAJ37 PDIA2 E2F3P1 CTD-2324A24.2 SRRM5 FLT3 TP73 KCNH6 TMEM25 SNX20 AC004381.8 RP3-450M14.1 MED15P6 IQSEC3 SCGN GPR156 SALL4P7 TRAJ12 HINT3
IL21R TRBV17 HIGD1AP5 C11orf21 CD48 CD53 UBASH3A NLRC3 CTB-179I1.2 KCNH2 DOCK8 SPPL2B CIMIP2C CTAGE7P CD226 JAKMIP1 AC097533.1 MGAT3 MTND5P5 CD84 RP11-420O16.2 TRAJ13 IL17REL RP11-334E6.2 RP4-673D20.6
ARHGAP4 ARHGEF9 RP11-120K18.3 ARHGAP30 P2RY10 KLHL14 CACNA1B CTB-133G6.1 BATF CYCSP35 REPS1 IL21 MTND1P28 FGD3 FGF18 AC073055.2 LRTM2 YY1 MAP7D2 BANK1 ITK MTATP6P20 VDAC1P8 RBMX OR8B5P
XKR7 ADAD1 TFEC SLIT1 TMC8 RP11-550A18.1 FCGR2A RP11-101E5.7 BIRC3 NEFL NKX2-2 CADPS PTPRC TRAJ34 GON4L TRAJ19 TLX3 KCNA3 CICP26 SPIC HPCA CPLX3 SALL3 IGBP1P1 SLC25A1P1
NPAP1P4 ARHGAP25 ITGAL RP11-183E9.2 PPP1R16B ELAVL3 PAK3 KCNJ4 CTC-338M12.13 IMPDH1P11 STK25P1 DNASE1 FYB1 JAK3 FMNL1 TNFSF8 TRAF3IP3 CBFA2T2 TRAJ10 RNASEH2B MYOG MLECP1 PASK VN1R34P SKAP1
